Organism: Danio rerio
Source: Alliance of Genome Resources disease annotations
Evidence codes: IEA electronic annotation

Associated genes (1):
- nod2 (nucleotide-binding oligomerization domain containing 2): implicated via orthology, IEA based on NOD2 (Hsa)

Disease: Blau syndrome
A syndrome characterized by familial granulomatous arthritis, uveitis and skin granulomas. It has material basis in heterozygous mutations in the NOD2 gene.
Identifier: DOID:0050678
Synonyms: ACUG; arthrocutaneouveal granulomatosis; BLAUS; familial granulomatosis, Blau type; Familial Juvenile Systemic Granulomatosis; Granulomatous inflammatory arthritis, dermatitis, and uveitis, familial
Parent terms: is a autosomal dominant disease; is a uveitis; is a synovitis; is a arthritis; is a Early-Onset Sarcoidosis
